# Fatty Liver, Alcoholic

Organism: Homo sapiens
Source: Harmonizome dataset CTD Gene-Disease Associations
Set type: disease
Association: gene-disease associations by manual literature curation
Measurement: association by literature curation

Genes (934):
PPARA, SOD1, FASN, CYP2E1, CAT, TNF, ACACA, RELA, COX6A1, ACTA2, IL6, JUN, ALDH2, GSTA4, BCL2, CCL2, IL1B, SREBF1, ACOT2, MAPK3, TGFB1, MAPK1, MPST, MMP2, CCND1,
COL1A2, KLF9, DSC2, CDKN1A, HES1, FOS, DHCR7, COL1A1, NFE2L2, MMP9, STAT1, APP, PDK4, PSMC4, PRSS8, CEBPB, CASP3, PDGFRB, PAM, CALR, SAMM50, MFGE8, CYBA, DGAT1, AQP4,
IL1RN, ADCY2, CYP4A11, MAPK8, INTS6, COX7A2, CAPZB, CCND2, BAZ1B, FADS1, DDIT4, COX8A, THBD, GFAP, CSNK2B, VDAC1, FABP3, ATP5F1B, RNPEP, RXRA, CDC25B, S100A6, ARL6IP4, BECN1, TCF7L2,
OCLN, SLC10A2, CD36, PCNA, PPARG, ACADM, HIF1A, ACADS, CACNA2D1, EGR1, FAS, VIM, HSD3B1, HMOX1, NT5DC2, MSN, VKORC1, ODC1, NOS2, PNCK, CYP4A22, PDLIM7, CREBBP, VEGFA, GLUL,
PRKCB, CKAP2, MAPK9, SMAD3, FOXA2, HMGCR, APOB, TMEM63A, GSR, SPEN, CFLAR, MLF2, MRPS18A, MIA, HIPK2, NOL3, IGF2, ACOX1, PNPLA2, GPX3, PLOD2, COL6A3, NFKB1, CEP170, RO60,
NDUFA6, CREB1, PTGS2, CYP2B6, SRR, ADIPOR2, MAT2A, RANBP2, BATF, STK38L, BAP1, EGR3, MMP13, MYC, BCL2L1, ERBB2, PPP1R9A, SURF1, FKBP3, GSK3B, MCM7, USF2, TIMP1, CD14, TNK2,
UCP2, TIMP2, NKX2-1, NR2C1, EFNA1, GPAM, GADD45A, AGTPBP1, KCNA3, ASS1, SLC19A1, KCTD17, CD2BP2, NR3C1, GRIK5, SRPK1, DEDD, C1S, PLCG1, SLC35D1, PLPP3, BHMT, TCF7, SYNPO, EIF2B4,
ABCC2, SIRT1, EEF1A1, RBP1, DNMT3A, NQO1, ECH1, GUSB, NCF2, LDLR, RBM14, NFKBIA, TP53, NDUFS4, CAVIN1, ACO2, GCLC, MGLL, OSBPL1A, CYP7B1, CCN2, GHR, ACLY, BAX, IGFBP2,
YY1, GNB2, DDX49, MMP24, MYO6, RBMS1, HHIP, ERCC1, ILF3, ALDH4A1, MID1IP1, TRO, NRP1, MSMO1, SACS, DACT1, SOD2, GPX4, PPARGC1A, PTPRO, DAPK3, SEPHS2, CDKN1C, TSC22D1, F2R,
MRPS6, NFE2L1, ABHD2, ALDH9A1, RRP1, FLT1, AQP3, CDC34, LPL, BIN1, DICER1, CNOT8, KLF6, GADD45G, PCSK6, STK11, G6PC1, IFNG, FBN2, MIR30D, COL2A1, HBEGF, NIBAN1, ATP2A2, ENDOG,
RAD23B, CD40, TSPAN14, YLPM1, PPP1R10, PTPRD, PFKL, FOXQ1, ENTPD5, ISYNA1, ADH7, TNFRSF11B, IL12B, ATF3, AXIN2, NOCT, APAF1, GPX2, ANXA2, PNRC1, TMSB4X, TXNL1, RAB31, TRIM29, MRPL53,
PRMT1, PA2G4, TUBA4A, PDE4DIP, PPL, CCN5, KEAP1, ASNS, ID1, CXCL8, BCLAF1, LAMB3, VPS26A, DDN, MRPL34, MAP7D1, TMEM11, IRS1, GPX1, GSTP1, PAICS, ALDH7A1, MIR183, KMT2B, COQ9,
MRPL57, COL3A1, MAL, ICAM1, SMOX, PTCH1, MTTP, OIT3, CXCL1, ADD3, NCF1, CXCL2, SCD5, SLC25A4, SPP1, CXCR4, SLC16A8, NELFA, TCERG1, CPSF1, TM2D1, CYP2C8, NUCLEOLIN, ACTC1, NR2F2,
TPM4, CRAT, HMGCS1, SP1, SLC36A1, RNASE4, ARHGDIA, TREM1, S100A11, LIFR, ATN1, RASD1, ACTR1A, LARP4B, STYXL1, FUT7, GFUS, BRMS1, TBXT, TMC4, MED27, RUNDC3A, ACTB, ABAT, ATF5,
CPT1A, GPT, SCARB1, CD44, SETD6, ALB, UBE4B, RCHY1, MUC13, PRKAG1, CAPRIN2, FABP4, MMP3, MIR421, CTSD, SLC1A5, C1QB, CADPS, THRAP3, AP1M2, HSPA5, CCNB1, TGIF1, ZEB1, TNFRSF10B,
NES, VCAM1, POLI, CHST3, TRAM2, MRM3, NRIP1, ATG3, PON2, MYCN, CTSK, FKBP4, MTMR7, SPEG, NFYC, GATAD2A, DNPEP, SLC12A2, TKT, SOX4, CEBPA, ALOX5, MRPL4, NUTF2, SART1,
RASGRP2, BNIP1, ADRB2, KDR, TFAM, NODAL, CETN3, CSRNP2, TCEA2, PES1, SAXO6, ASXL1, SDCCAG8, FUT4, NAPA, PGLS, CYP1A1, SOX9, TOP1, ADRB3, SRC, HCFC1, OAZ1, KIF5C, SOBP,
EFHC1, TRIM27, BAG6, ABHD11, MPC2, IGFBP4, CPT1B, CYP8B1, SLC20A1, HSPA2, PHTF2, DCAF8, FOXO4, SKI, MRPL17, TM6SF1, SOCS2, GATA3, COL4A1, TLN1, WLS, PCBP1, AKR1B1, PITPNA, SNU13,
TMC5, SCAF11, PPP2R5A, AGPAT4, GDPD5, DYRK1A, SERPINH1, GAPDH, MARCKS, PLAT, PFKFB2, G6PD, FZD8, MFAP2, GLG1, UCHL1, USPL1, GNG7, PLEKHA1, SEC23B, RERG, PSAT1, TAPBP, ABCC3, TLR4,
DCN, APOE, SLC25A36, SSRP1, SEM1, ANP32B, AUTS2, PRMT2, NFATC2, NEBL, CLU, XDH, TPI1, SRD5A1, NDUFV1, KLC1, CUL4A, ICA1, GIPC1, PPT1, RPS4X, PHLDB1, VLDLR, TFRC, ANXA3,
CYP27A1, EPS15, MPDZ, SNRPB, USP3, EPN2, EGFR, SRSF11, TIAL1, CD24, IL4, FADS2, ADIPOQ, SLC39A1, ALDH1A1, IDH3B, ATP5F1C, UQCRB, PDK3, RCN2, SRRM2, PLCD1, CKB, MBD2, NR2F1,
AKT1, ZNF524, CCR2, ELOVL6, KLF4, FOXJ1, NIPBL, UQCRFS1, CHCHD10, SMURF2, MAGED2, DNM2, ATF2, TH, RGS19, HSPA1A, NDUFS3, MAGI1, TIMM9, EFEMP2, BCL11A, LTBP4, SELPLG, LY6D, CHRNB1,
LGR5, POR, HPGD, SLC9A3, MIR34A, SYNGR1, MRPL44, CTBP2, DTNA, PXMP2, MIR455, MIR708, RIC8A, IDI1, MBP, MRPL12, FAM107A, ST14, FGFR1, NAB1, PEA15, SIRT3, EIF3C, EGF, CASP4,
SLC16A1, TAGLN, PGD, GNAS, CLTB, RUNX1T1, TRIM24, CRYM, CPD, TM4SF4, NR1I3, BMP4, SDHB, RPS20, ITGB3BP, PGM3, CUX1, SLC2A2, RANBP3, CDK2, PRDX2, N4BP2L1, RRBP1, SMAD6, MBD1,
HPGDS, TMEM237, HLA-A, LZTS3, SLC12A4, CCL7, FN1, SPARC, SUCLG2, SLC4A2, PYGB, TNFRSF11A, LMAN1, CX3CR1, PFKFB4, GLB1, NPPC, RPS6, CLIP1, FGL1, SMO, GGH, L1CAM, IL10, PLP2,
CD48, HSPA9, FLNC, GRINA, NID2, ATP5F1D, CYC1, EFHD1, TOMM20, IQGAP1, PDGFB, HSD11B1, NR1I2, BDNF, RAD9B, MIR92B, SVIL, RNF208, KLF15, TNFSF11, VAT1, VGF, PPP1CA, RUNX2, GRIN1,
PLOD3, CDC25C, PLAAT3, TIMP3, CAVIN3, RPS7, FBP2, PKM, S100A8, SGO1, ALDH3B1, MET, FCGR2A, MTHFD1, UNC5B, MAP2K5, FIGNL1, ETFA, GSDME, GDF10, THBS1, AGRN, RAB14, FADS3, ADH5,
TNNC1, CYBB, ZNF707, NRBP1, LRWD1, FOXL1, UQCRC1, PER3, CSNK1D, FABP1, CTNNB1, BCL2L11, CHPT1, SLC25A1, PDX1, IFITM3, QSOX1, PABPC1, LEP, GM2A, SLIT2, HRK, IL10RA, TRPV4, NR1H2,
GPC1, MYH9, PIK3R3, DNMT1, DDX41, UBOX5, KRT8, RBPMS, INTS1, LSP1, TAGLN2, CRAMP1, MEIS3, CILP2, FSTL1, GLDC, BMP8B, C4B, GPR6, KPNB1, CASP8, NME2, INSIG1, EDNRB, LOXL1,
NPY, SIRPA, CEP55, WSB1, PAK1, FLNA, ME1, IRF9, PCSK5, NCAPG2, EIF4EBP1, RAMP1, HSP90B1, MINK1, PARL, IL36R, IL1RAPL2, YPEL4, PEX11A, MIR137, MIR107, GRIPAP1, PTPN6, MAP1S, SLC25A25,
FECH, BCL2L2, FOXA1, IVNS1ABP, ZBTB16, RYR2, FUS, IFITM1, AK1, FMO2, OLFML3, P2RY2, MDK, AK2, XBP1, TAF1C, IL12A, KCNV1, NFATC1, CAPG, GORASP1, MRPS9, CSNK1A1, PSMG3, TNFRSF21,
ALDH3B2, CCDC124, CRYBB3, CCDC107, H2AC14, ZNF444, IRF2BP1, HGF, IGFBP1, GSTM3, CHEK1, EEF2K, RBBP4, LEPR, TMPRSS2, BTG2, MYO1B, ASF1B, ID2, DCLK1, EEF1G, SRM, AHCY, EVX1, IGF2R,
MSR1, CSRP1, PAWR, SDF2L1, SURF2, DLGAP2, MIR31, STK16, SCYL1, IGF1R, PEBP1, MCAM, PTPRF, LPAR1, GEM, TUBB2A, OGDH, GRIN2C, SCD, CYP7A1, RAB19, KIF12, HSP90AA1, PARN, COG1,
MIR30E, DUSP10, ZBTB45, FEZF2, SLC6A8, TMEM160, PAPSS2, NPAS3, CAPSL, NFIX, SERPINE1, SYNCRIP, NAP1L1, PLAU, ECE1, DOLPP1, PCGF1, CD300LF, SAFB2, TEAD3, HNRNPA2B1, VTI1B, TYW2, TNK1, TMEM168,
ZNF423, SPG21, TRMT2A, NPAS1, GRIP1, TSNAX, NOXA1, MEP1A, TMEM115, AMOTL1, STK11IP, THSD4, TBCB, MSI1, ABCC4, GPD2, SCP2, ACACB, HK1, SREBF2, IL2, MAP3K8, PFKP, POLE2, MT1A,
VASP, HOXC4, NR1D2, DTX3, FABP7, SLITRK4, GABRG3, PARP8, CYFIP1, WDR5B, HS3ST3A1, MBOAT7, HOXA7, NKX6-1, MIR203A, IPO9, GRID1, SYT9, METTL9, LRRC49, TESK2, MGAM, SLC41A3, ABTB1, INSRR,
RMI1, LEF1, FGF21, DECR1, TTK, OLR1, CCL4, WNT5A, SDC2, LPIN1, ITGAV, ACSL4, CDO1, WNT4, IGF1, HOXB1, SDHA, THBS3, CTTNBP2, GYG1, ITPKB, HLX, SIRPB1, MZF1, MIR30A,
MAK16, KCTD20, SSH2, GRIK4, LRRC56, TLX2, SIX4, RORA, SYP

Link: http://ctdbase.org/detail.go?type=disease&acc=MESH:D005235
